Absent Photoreceptor Outer Segment MP:0008585
Mus musculus, Enrichr library MGI Mammalian Phenotype Level 4 2024

Set type: genes associated with a phenotype
Resource: http://www.informatics.jax.org/

Genes (18):
Ahi1, Arl3, Arl6, Clcn7, Crx, Rho, Lpcat1, Mitf, Nr2e1, Oat, Pde6a, Pde6b, Prph2, Rorb, Rpgrip1, Rs1, Sema4a, Tulp1
